Organism: Rattus norvegicus
Source: Gene Ontology annotations
Aspect: biological process
Evidence codes: IDA direct assay; IEA electronic annotation; IMP mutant phenotype; ISO sequence orthology

Genes annotated directly (4):
- Ap3b1 (adaptor related protein complex 3 subunit beta 1): acts upstream of or within, ISO | involved in, IEA
- Ap3b2 (adaptor related protein complex 3 subunit beta 2): acts upstream of or within, ISO | involved in, IEA
- Slc30a3 (solute carrier family 30 member 3): involved in, ISO
- Tmem163 (transmembrane protein 163): involved in, IDA PMID:27917477; IMP PMID:27917477

GO term: zinc ion import into synaptic vesicle
The directed movement of Zn2+ ions from the cytoplasm into the lumen of a cytoplasmic vesicle.
Identifier: GO:0099180
Synonyms: zinc import into synaptic vesicle; Zn2+ import into synaptic vesicle
Parent terms: is a zinc ion import into organelle
